GO term: negative regulation of aldosterone secretion
Species: Macaca mulatta
Database: Gene Ontology annotations
Description: Any process that stops, prevents or reduces the frequency, rate or extent of aldosterone secretion.
Identifier: GO:2000859
Parent terms: is a negative regulation of mineralocorticoid secretion; is a regulation of aldosterone secretion
Regulates: negatively regulates aldosterone secretion
Aspect: biological process
Evidence codes: IEA electronic annotation

Genes annotated directly (1):
- KCNK9 (potassium two pore domain channel subfamily K member 9): involved in, IEA
